Signature: Thyroid_Fontaine09_220genes
Species: Homo sapiens
Database: GeneSigDB
Description: Table 3. Classifier genes from the Fontaine dataset (n = 220 genes).
Tissue: Thyroid
Study organism: Human
Platform: Custom cDNA Array
Source paper: PMID 19893615, Table31

Genes (176):
AAAS, ABCA3, ABCA8, ABCB1, ABCB8, ABCB9, ABCC3, ABCF2, AC008074.1, ADAMTS2, ADAMTS9, ADIRF, AHNAK, ALCAM, ALDH1A3, ANK2, ASGR1, ATP11C, ATP6V1G2, B9D1, BAG6, BAK1, BATF, BCL2L11, BDH2,
BDKRB2, BMI1, BRD10, C1QBP, C4A, C9orf72, CABIN1, CALM1, CARD11, CASP3, CAV1, CBFA2T2, CCND1, CD33, CD38, CD55, CD79A, CD79B, CD9, CDC42SE2, CDH3, CEP97, CERCAM, CHRDL2, CHST3,
CITED1, CLDN1, CLEC7A, CLGN, CNTN6, COL18A1, CREB3L2, CXCL6, CYB5R4, DAP, DCN, DCXR, DEFB1, DHX57, DNALI1, DPP4, DYNLT2, EBF3, ECI1, ECM1, EIF1AY, EMX2, ETF1, FAM124A, FARP1,
FBXO46, GFRA3, GHITM, GNAI1, GNAS, GRB10, GSS, H4C15, HAS3, HBG1, HMCES, HSD17B6, ICOSLG, IDH3B, IFI30, IFITM3, IFNAR2, IGFBP3, ISG20, KCNQ2, KIAA0930, KLF1, KLHDC8A, KLK2, KMT2A,
KRT4, KRT85, LAPTM4A, LHFPL6, LRP8, LRRC28, MAK, MATN1, METRN, MLH3, MPND, MT1F, NBL1, NDUFC1, NIPAL3, NR2F2, NR4A1, NUMBL, OBSCN, OTULINL, PAX6, PDK4, PDLIM1, PLCG1, PLXNB2,
PREB, PRKCA, PROZ, PTTG1, QPCT, QTGAL, RAD51B, RAI14, RNF115, RPS6KA2, RRP1, SAP30BP, SCNN1A, SDHA, SEPTIN5, SERBP1, SH3RF2, SLC6A8, SLC7A7, SLPI, SNCB, SNRNP70, SPARC, SST, SSX4B,
SUCLG2, TBC1D17, TDRD10, TERF1, TESC, TH, TIE1, TM7SF3, TMEM125, TP53I11, TPM2, TSPAN1, TTC14, TTC17, UBA52, USP13, USP14, VAT1L, WDR1, ZBTB16, ZNF415, ZNF512B, ZNF76, ZNF83, ZNF862,
ZSWIM7
